Organism: Homo sapiens
Source: miEAA, GO Annotations indirect mature

microRNAs (232):
hsa-let-7b-3p, hsa-let-7f-5p, hsa-miR-1-3p, hsa-miR-100-3p, hsa-miR-101-3p, hsa-miR-106a-5p, hsa-miR-106b-5p, hsa-miR-1207-5p, hsa-miR-1228-3p, hsa-miR-1228-5p, hsa-miR-1237-3p, hsa-miR-1248, hsa-miR-125a-5p, hsa-miR-1260b, hsa-miR-1262, hsa-miR-1272, hsa-miR-1273h-5p, hsa-miR-1276, hsa-miR-132-3p, hsa-miR-142-5p, hsa-miR-148a-5p, hsa-miR-148b-3p, hsa-miR-149-3p, hsa-miR-150-5p, hsa-miR-155-5p,
hsa-miR-15a-5p, hsa-miR-15b-5p, hsa-miR-16-5p, hsa-miR-17-5p, hsa-miR-183-5p, hsa-miR-186-5p, hsa-miR-18a-3p, hsa-miR-1908-5p, hsa-miR-1909-3p, hsa-miR-1913, hsa-miR-194-3p, hsa-miR-195-5p, hsa-miR-202-5p, hsa-miR-208a-5p, hsa-miR-208b-5p, hsa-miR-20a-5p, hsa-miR-20b-3p, hsa-miR-20b-5p, hsa-miR-21-5p, hsa-miR-218-5p, hsa-miR-22-5p, hsa-miR-221-3p, hsa-miR-24-3p, hsa-miR-30a-5p, hsa-miR-30b-3p,
hsa-miR-30c-1-3p, hsa-miR-30c-2-3p, hsa-miR-30c-5p, hsa-miR-3121-3p, hsa-miR-3122, hsa-miR-3140-3p, hsa-miR-3148, hsa-miR-3163, hsa-miR-320a-3p, hsa-miR-324-3p, hsa-miR-328-5p, hsa-miR-330-3p, hsa-miR-335-5p, hsa-miR-337-3p, hsa-miR-338-5p, hsa-miR-33a-5p, hsa-miR-340-5p, hsa-miR-34a-5p, hsa-miR-34c-5p, hsa-miR-3609, hsa-miR-3688-5p, hsa-miR-3689a-3p, hsa-miR-3689b-3p, hsa-miR-3689c, hsa-miR-3689d,
hsa-miR-369-3p, hsa-miR-374a-5p, hsa-miR-374b-5p, hsa-miR-376c-3p, hsa-miR-377-5p, hsa-miR-383-3p, hsa-miR-3913-5p, hsa-miR-424-5p, hsa-miR-4276, hsa-miR-4284, hsa-miR-4330, hsa-miR-4426, hsa-miR-4438, hsa-miR-4496, hsa-miR-449a, hsa-miR-449b-5p, hsa-miR-4505, hsa-miR-450a-1-3p, hsa-miR-452-5p, hsa-miR-4524a-5p, hsa-miR-4524b-5p, hsa-miR-4528, hsa-miR-455-3p, hsa-miR-4643, hsa-miR-4647,
hsa-miR-4662b, hsa-miR-4676-3p, hsa-miR-4687-3p, hsa-miR-4691-5p, hsa-miR-4694-3p, hsa-miR-4698, hsa-miR-4701-3p, hsa-miR-4701-5p, hsa-miR-4707-3p, hsa-miR-4716-3p, hsa-miR-4719, hsa-miR-4723-5p, hsa-miR-4728-5p, hsa-miR-4731-5p, hsa-miR-4736, hsa-miR-4743-5p, hsa-miR-4763-3p, hsa-miR-4793-3p, hsa-miR-4795-3p, hsa-miR-4796-3p, hsa-miR-484, hsa-miR-485-5p, hsa-miR-497-5p, hsa-miR-503-5p, hsa-miR-508-5p,
hsa-miR-5089-5p, hsa-miR-5186, hsa-miR-519a-3p, hsa-miR-519b-3p, hsa-miR-519c-3p, hsa-miR-519d-3p, hsa-miR-526b-3p, hsa-miR-541-3p, hsa-miR-542-3p, hsa-miR-548a-3p, hsa-miR-548ae-3p, hsa-miR-548ah-3p, hsa-miR-548ah-5p, hsa-miR-548aj-3p, hsa-miR-548am-3p, hsa-miR-548aq-3p, hsa-miR-548ar-3p, hsa-miR-548au-3p, hsa-miR-548az-3p, hsa-miR-548e-3p, hsa-miR-548f-3p, hsa-miR-548g-3p, hsa-miR-548j-3p, hsa-miR-548x-3p, hsa-miR-5583-3p,
hsa-miR-5584-3p, hsa-miR-5589-5p, hsa-miR-5590-3p, hsa-miR-564, hsa-miR-5692b, hsa-miR-5692c, hsa-miR-5693, hsa-miR-5698, hsa-miR-577, hsa-miR-5787, hsa-miR-605-5p, hsa-miR-6086, hsa-miR-6134, hsa-miR-619-5p, hsa-miR-637, hsa-miR-644a, hsa-miR-646, hsa-miR-6499-3p, hsa-miR-6504-3p, hsa-miR-6506-5p, hsa-miR-6512-3p, hsa-miR-6513-5p, hsa-miR-6516-5p, hsa-miR-654-5p, hsa-miR-655-5p,
hsa-miR-661, hsa-miR-663a, hsa-miR-6720-5p, hsa-miR-6722-3p, hsa-miR-6736-5p, hsa-miR-6742-3p, hsa-miR-6752-5p, hsa-miR-6765-3p, hsa-miR-6768-5p, hsa-miR-6769a-5p, hsa-miR-6769b-5p, hsa-miR-6773-3p, hsa-miR-6776-5p, hsa-miR-6778-3p, hsa-miR-6779-5p, hsa-miR-6780a-5p, hsa-miR-6785-5p, hsa-miR-6787-5p, hsa-miR-6788-5p, hsa-miR-6792-3p, hsa-miR-6794-5p, hsa-miR-6795-5p, hsa-miR-6798-5p, hsa-miR-6799-5p, hsa-miR-6807-5p,
hsa-miR-6815-5p, hsa-miR-6838-5p, hsa-miR-6842-5p, hsa-miR-6844, hsa-miR-6847-3p, hsa-miR-6849-3p, hsa-miR-6851-5p, hsa-miR-6865-5p, hsa-miR-6870-5p, hsa-miR-6875-3p, hsa-miR-6883-5p, hsa-miR-6884-5p, hsa-miR-6885-5p, hsa-miR-6887-5p, hsa-miR-7106-5p, hsa-miR-7109-5p, hsa-miR-7110-5p, hsa-miR-7111-5p, hsa-miR-7150, hsa-miR-7151-3p, hsa-miR-7158-5p, hsa-miR-766-3p, hsa-miR-7703, hsa-miR-7974, hsa-miR-7977,
hsa-miR-8063, hsa-miR-887-5p, hsa-miR-891a-3p, hsa-miR-892c-3p, hsa-miR-9-5p, hsa-miR-92a-2-5p, hsa-miR-93-5p

microRNA set: endoplasmic reticulum tubular network membrane (GO:0098826)
